GO term: thyroid-stimulating hormone receptor activity
Species: Bos taurus
Database: Gene Ontology annotations
Description: Combining with thyroid-stimulating hormone to initiate a change in cell activity.
Identifier: GO:0004996
Synonyms: thyroid stimulating hormone receptor activity; thyrotropin receptor; TSH receptor activity
Parent terms: is a G protein-coupled receptor activity; is a protein-hormone receptor activity
Aspect: molecular function
Evidence codes: IBA biological aspect of ancestor; IEA electronic annotation; ISS sequence or structural similarity

Genes annotated directly (1):
- TSHR (thyroid stimulating hormone receptor): enables, IEA; IBA; ISS
